# heteromeric SMAD protein complex

Organism: Homo sapiens
Source: Gene Ontology annotations
Aspect: cellular component
Evidence codes: IBA biological aspect of ancestor; IDA direct assay; IPI physical interaction; NAS non-traceable author statement

A protein complex composed of SMAD family proteins, a transcription factor complex which binds to the promoters of target genes and recruits co-activators and histone acetyltransferases, facilitating transcription. Phosphorylation of the non-SMAD4 subunit(s) enables binding of SMAD4 to form heteromeric complexes that enter the nucleus to initiate gene transcription. DNA-binding specificity is conferred by other transcription factors binding to SMAD complexes. Interactions with coactivators or corepressors modulate their transcriptional activity. Can be heterotrimeric or heterodimeric.

Genes annotated directly (4):
- SMAD1 (SMAD family member 1): part of, IPI PMID:11779505; IBA
- SMAD2 (SMAD family member 2): part of, IPI PMID:15350224; NAS PMID:16322555; IDA (part of embryonic stem cell) PMID:21828274; IBA
- SMAD3 (SMAD family member 3): part of, NAS PMID:16322555; IDA (part of embryonic stem cell) PMID:21828274; IBA
- SMAD4 (SMAD family member 4): part of, IPI PMID:11779505; IPI PMID:15350224; NAS PMID:16322555; IBA

Genes annotated directly: part of, IBA (4):
- SMAD7 (SMAD family member 7)
- SMAD5 (SMAD family member 5)
- SMAD9 (SMAD family member 9)
- SMAD6 (SMAD family member 6)

Identifier: GO:0071144
Parent terms: is a SMAD protein complex; is a RNA polymerase II transcription regulator complex
